Organism: Mus musculus
Source: singleCellBase
Tissue: Salivary gland

Markers, PMID 33305192 (2):
Gzma Nkg7

Cell type: Natural killer (NK) cells, Salivary gland
Papers: Generation of a Single-Cell RNAseq Atlas of Murine Salivary Gland Development
